Gene set: negative regulation of translation (GO:0017148)
Species: Caenorhabditis elegans
Database: WormEnrichr library GO Biological Process GeneRIF
Set type: genes linked to the term through PubMed papers that mention both

Genes (36):
sur-7, hlh-6, tra-1, slo-2, unc-2, skn-1, xbp-1, egl-1, daf-16, glr-1, ced-4, egl-19, ire-1, puf-8, cebp-1, zfp-1, slo-1, pek-1, dop-3, dot-1.1, wdr-46, cep-1, ced-3, ced-9, nipi-3,
pmk-1, gld-1, lag-1, fbf-1, zif-1, cmk-1, cat-2, sbp-1, lgl-1, fbf-2, nlg-1
